Disease: Pneumoperitoneum
Species: Rattus norvegicus
Database: Rat Genome Database disease ontology annotations
Description: A condition with trapped gas or air in the PERITONEAL CAVITY, usually secondary to perforation of the internal organs such as the LUNG and the GASTROINTESTINAL TRACT, or to recent surgery. Pneumoperitoneum may be purposely introduced to aid radiological examination.
Identifier: DOID:9007095
Parent terms: is a Peritoneal Diseases
Evidence codes: IDA direct assay; IEP expression pattern

Genes annotated directly (2):
- Edn1 (endothelin 1): IEP PMID:11285964
- Xdh (xanthine dehydrogenase): IDA PMID:18629585
